Organism: Mus musculus (genes given as human orthologs)
Source: Harmonizome dataset Allen Brain Atlas Adult Mouse Brain Tissue Gene Expression Profiles
Set type: tissue
Association: gene-tissue associations by differential expression of gene across tissues
Measurement: gene expression by in situ hybridization

High expression (660):
ATP1A1, NUDT3, TCF21, PPME1, CYFIP2, ABCB7, GAPDH, VPS50, SNORC, ABRACL, RAD51C, POLI, DIAPH3, TICAM2, E2F8, MTX1, AMDHD1, INTS15, GPR146, CCDC18, GEMIN6, H1-6, TNFRSF18, IFT70B, RPAP3,
SELENOW, C11orf68, HAAO, TRIM54, QTMAN, SHANK2, ZNF569, GABRG2, PAK5, TBC1D30, SPAG9, PCDHB4, LOC101928761, TSGA10IP, MRPL48, RAB17, CD207, WEE1, SLC10A1, FPGT, EXOC3L4, CREBBP, OPCML, OR4C45, DYNC2I1,
R3HDM2, ARHGAP30, SPATA31F1, WHR1, ADAM15, CDH12, SDHAF3, ORMDL2, TMEM45A, HOXC12, STAM, KRT77, UXS1, ELP6, VPS13C, ARL16, HES5, ACYP1, PTF1A, HOXA6, DCAF5, ZNF143, ARFGEF1, UGT2B7, STARD8,
HORMAD2, BRF2, LMTK2, APBA2, ADAM33, DARS2, PRICKLE1, POLR2G, IL17RA, SMTNL1, TMEM14A, EID2, FXYD4, SLC39A10, WNT10A, CHMP7, ANGEL1, KCNH3, PPP3CA, PTER, AFAP1L1, ACRV1, PGBDF, FHOD3, PCDHGB3,
SPRYD7, BHLHE23, OBP2B, OR9Q1, LIN7B, NUP35, RANBP3, ZNF260, ZNF567, LCLAT1, PPP1R37, FMR1, RGS13, CAPRIN2, ATXN3, CGGBP1, CAMK2A, MELK, SPTAN1, CDKN2AIP, GPA33, GRK6, PROCR, RAPGEF1, KCNQ5,
SORL1, ADRB1, DUSP3, VGLL3, DCBLD2, ZGPAT, TIMMDC1, CTNNA2, DNASE1L2, MRPL53, TTBK1, NOL4, NRN1, HECW2, RAI1, KCNB1, C1orf210, TRUB2, TEP1, TPPP, UNC50, SPATS2L, DMAC1, TMEM215, STAP1,
SCFD2, DPEP3, GLT8D2, GSG1L, TMEM42, LOC100129520, BRINP1, KATNAL1, PDGFC, TAPT1, UBE2B, DPH1, SYTL2, AGXT, ABHD17A, AIFM1, RNF8, DCLRE1A, CCDC166, C11orf87, CCL21, SPRED1, NRL, IKZF5, JDP2,
NT5C, GPI, TGFBR3, TG, BAG5, STAMBP, NEK6, MTFR1L, KNTC1, TNFSF18, DKKL1, GIPC1, CUX2, EFNA5, ZSWIM4, CATSPERZ, PLEKHA4, KIFBP, ATG9A, KIZ, ZFAND1, FCSK, MAGI3, AP4S1, PGK2,
GABRA1, TTC13, STEEP1, CARD11, GNL1, ARHGAP20, MYH3, TUBGCP6, NUFIP2, RAD51D, NUDT17, NRN1L, ARPP19, SNTG1, ANKRD53, ANKRD42, TTLL11, LAMP5, FHIP2B, DTX4, CHRNG, CBX6, ASGR2, IL40, EGF,
POP1, ZNF597, ATP2B2, PREX1, CHCT1, UBAP1, LY6E, ACVR1B, ZSCAN5B, GTSF1L, MYL2, UNC13A, MLLT3, SULT2B1, SEC13, RFLNB, FKBP7, SFMBT2, NOPCHAP1, ABCD2, LINGO1, SOAT2, TGM4, MEI4, ITGAV,
CRYGD, RGMB, PPM1L, ZFP90, CACNG3, KCNK15, GAPVD1, ATF7IP2, ZNF471, CXCR3, BANP, CAMK1G, MBOAT2, RHPN2, C1orf56, PCDHA6, RAB39B, CTU1, ARFGEF3, TPR, BPIFA2, WDR82, SMIM7, HACD2, MLIP,
DPP8, MAP9, PPP4R2, ANXA11, ITPA, TRA2A, SUMO2, MSRB1, NLGN1, KCNH5, MYOM3, CYP4A11, ZYG11A, SPAG5, OPN1SW, ZDHHC2, ATP13A1, RASAL2, MMP20, TMPRSS11E, TSGA10, ADAT1, H3C15, SMARCE1, CADM2,
TPGS1, NOC4L, EPOP, EPOR, LRRN4, DHH, UNC45A, CHRM3, BHLHE40, MDH1, EIF4EBP1, PDZRN3, KLRG2, RASEF, RAB11FIP2, UQCC4, DUT, AMD1, TRIM47, SCARF1, RIMBP2, SYPL2, PRPS1L1, RAD52, TENT4A,
RB1, SNX15, NCEH1, PPP1R21, GLMN, IBSP, DNAJC28, UBTD2, LRG1, TAGAP, AOPEP, NGRN, UBE2G1, COMMD2, TBP, DNAJC14, EEF2KMT, PIN4, TTPA, TRIM65, CLPS, UBL4A, ACP3, TRAK2, TESMIN,
TMEM88, MRPL38, TAMM41, ZNF281, PIGH, ZC4H2, IL18, ZMYND8, PDSS1, ZNF416, RLN3, LIPG, DNAJB5, MYO18A, SH2B2, DR1, C14orf93, STAT4, FBXL2, ZFAND3, CWC27, SEPHS2, TMEM167B, DACT2, IRF2,
RPL27, TLX3, WASHC5, SH3BGRL3, FGFR1OP2, PLA2G2E, PPIE, MAPK11, RAB3GAP2, NCKAP1L, UGT1A4, SCN1B, GPR34, PLA2G4B, RAB6A, LRRC4C, ITIH4, EGLN1, SACK1A, ZSCAN30, KALRN, DPP3, HDDC2, TECPR2, FBXL3,
R3HDM1, EGR1, DHX16, MAD2L2, POP5, KDM2A, RORB, PGS1, MRAS, RETREG2, KIAA1549L, RFTN2, PSMB10, KLHL28, CEP57L1, HHIPL1, CALHM2, TUBA1B, SHISA5, HCFC2, DCAF17, PDCD10, KLF9, DGKI, IGFBP1,
ARL6IP5, OXCT1, HMGCR, OOSP2, PIGW, MRPL24, INPP5D, SLC30A3, ADRA2C, SNAP25, RAPH1, PDXP, PIP5K1C, GP9, SLC34A3, SPPL2C, SLC9A9, DERL2, ETV2, PIR, IGFBP6, HKDC1, HR, DMXL2, MMP19,
EIF2B1, IFITM5, VGF, ARIH2, LSR, ATAD5, BRSK2, PLPP2, MIB1, VAX1, ACOT9, ABRAXAS1, BTBD10, CYRIB, FLOT1, EPHX4, BTBD8, DHRS7C, ASTE1, BMF, PTEN, SLC50A1, FAAH, NECTIN3, FCHO1,
LRATD1, ZDHHC18, CAMTA2, CLEC18B, TADA1, PADI3, ZBTB45, USP30, ADAMTSL1, MAST3, GPR87, CDKL5, DCTN6, TMEM82, RGS4, SAE1, ARNT2, HGF, MGAT2, DNAJC5B, HEG1, DHX38, CD72, CACNA2D3, STARD3,
CATSPERD, RNF126, GPAM, TUFT1, OR10J5, PGAP6, VOPP1, CDC26, FADD, CLDN23, ACTR1B, CIT, COQ9, C1R, TMEM132D, NETO2, MMGT1, GIT1, CDH19, SYT7, WDR5, TCHHL1, HPS6, CDK8, NCAPG,
LOC100129924, MYLK3, FLAD1, METTL25B, ERCC6L2, GOPC, RAB1A, URI1, C7orf25, TNPO2, RDM1, THNSL1, SLC16A13, ARCN1, WDR83, HYKK, NLN, C15orf40, LPCAT4, AICDA, IRF2BPL, SAP30BP, CSE1L, TBC1D20, DUSP14,
TMEM63C, ARHGEF25, EXD2, NOP2, LPAR2, PPP3R1, TCF20, OLFM2, LRP1, FOXC1, ALAS2, LYRM1, GPR15, ZNF180, TERB1, NLRP4, HS2ST1, BORCS5, BAIAP2L2, HPGDS, SACK1E, PTPN2, SCLY, CEBPE, ARL13A,
CSTA, RNF146, EGLN3, IDO2, DENND5B, SELENOK, YTHDF1, SCRN3, ACER3, NANOS1, OIP5, FBXW9, TMEM196, TSPAN11, SPRY2, TRIM44, SDHC, KIF3B, GCAT, DUSP7, CACNB4, NOM1, PDE8B, PLD4, ATG4C,
SAFB, PAK1, TMC5, ZNF25, REEP2, PIK3R1, MRPS34, CHMP4C, TTC23, ZC3H18, WDR48, PGM2L1, AP4E1, AMPD1, UPB1, CDC27, DYRK2, MED13L, TAB2, TBC1D22B, ROBO3, ACVR1C, ZNF668, ZNF14, NUP85,
GNL2, FBXO34, SEMA4F, RAD54L2, VPS37D, IQUB, ARL8B, ZFAND4, KRAS, SLC37A4, KRT79, MAB21L4, PDS5A, SAMD15, RNF214, RHOBTB2, SYT8, ST6GALNAC6, RSF1, RASSF3, ARL5C, FOXG1, ALDH3A2, ACAP3, VPS45,
HERC6, NUDT13, ZFP62, LMNB1, PSMB3, THEMIS, MSRB2, SPP2, TIPE2, HERC2

Low expression (806):
ERMAP, VSTM4, SH2D1B, TAS2R7, STEAP4, ADAM28, KRT25, PHACTR2, PLCB3, NDUFAF2, PELO, CNN3, RASSF2, GAL, SLA, NPBWR1, KRT40, SPEM2, RFTN1, LY6G5B, CASQ1, PCDHB1, EPO, RLIG1, SHH,
MCM2, PLCD1, EFHD1, IZUMO1, ZNF667, ALKBH8, MS4A3, PIGP, STAT3, SMOC1, PBX1, GDF2, RPS12, CFAP418, QKI, EDEM1, NELL1, KCNE4, GPR62, BPIFA1, ZNF474, AP5B1, RHOG, AP3S2, HOPX,
VAMP3, ATF3, IQCF1, IL6, SCARB1, RINL, SPO11, PRLHR, IGF2, MMP9, PRMT6, ZSWIM2, DNAH7, PCSK6, LGALS9B, MAOB, DLX2, CDS2, LRRC42, ART5, CD109, IKZF1, TMPRSS11D, NOC3L, TMEM221,
CLVS2, COL6A6, CHST2, KLRB1, MAP3K21, PRRX2, AKR1D1, OR4C3, FOLR2, STK4, TMEM150C, METTL18, GPC4, AQP4, ABHD5, SLC13A3, TMLHE, LATS1, PDE1C, FLNA, TLN1, C4orf36, MATN3, BEX3, COL9A3,
YTHDF2, HMGCS2, ZNF395, CXCL12, DSP, GPR45, CACFD1, AAAS, XRCC3, GORASP2, TMEM63A, MPDU1, CBLC, IRF1, GPR37, TULP4, CACHD1, ZDHHC4, DNASE1, CA14, TRAF5, CYP2U1, SHQ1, DCN, GALNT1,
TRPM3, MESP1, SVOPL, GUCY2D, ZBTB20, ELMO3, FADS1, ATP6V0A4, ENOX2, HPSE2, LETMD1, EMC9, COL5A2, CEP295NL, CASKIN2, HTR2C, ZNG1A, CHAD, NSUN6, MCM6, SON, SLC17A6, OLFML1, RFK, TMEM171,
TBCD, VPS35L, HSPA14, SLC9A3, PSTPIP1, TCF7L2, CDH2, TNN, PCGF1, TMCO4, BPI, EHD4, IL17RB, GADD45G, EFEMP1, HEBP2, FBXL13, ISOC1, ZDHHC3, CHID1, PLAC8, ADI1, SPOCK2, GMPS, NACA,
PPP1R13B, IDH2, CD81, USP53, RPN2, NCS1, MGP, SLC6A9, OVCH2, PIGF, RORC, TNK1, DNAJC5G, CGNL1, CAV1, DDC, BMP5, GLB1L3, PAX9, ATP11A, PELI2, ANKUB1, LRRN4CL, IPO13, IKBKB,
TMEM236, ACCS, CDHR1, MASP2, CXCR4, GJC3, NR2E3, DENND5A, GALM, CNTLN, CBLN3, SNX20, HOXD13, OAZ2, C12orf42, P2RY6, LRRC63, VANGL2, HNF4A, CARHSP1, CLEC16A, LIG3, TXNIP, PLSCR4, CALB2,
BTBD16, GLUL, CCDC106, WSCD1, ZNF518A, THSD7B, SEMA6D, DGKA, FOXA1, EIF2B4, GALR1, CXCL10, ABCD4, WDR18, TEK, ORMDL3, DAPL1, CMTM5, NPHS2, DBI, LOC730159, IL21, UMOD, DAAM2, SELENOP,
HS6ST2, DDX3X, ACE, SPMIP9, LIMK2, SPRY1, NIPAL4, NDRG1, TSC22D4, FGFR1, TNFSF13B, LOC728637, TNFRSF21, ACSM2A, ZNF618, USP50, ADAMTS1, SEMA3D, CLEC1A, CAPZA1, UBL5, RADIL, CD74, NID2, SEMA6A,
ERCC4, CEP120, BCHE, PLA2G12A, NFYC, UPK1B, STARD5, MYC, KLHL34, LILRB3, CST3, CCT4, FRMD4B, LAP3, GPHN, SEMA3B, FGD6, C19orf38, CFAP206, RCSD1, FGF21, PEG10, VWA1, SHCBP1L, SHC1,
SLC31A1, AMIGO2, LHX5, PTRH2, ALDH9A1, TLR7, FA2H, PRKAR1A, ZNF420, SLC5A3, PRPH2, EHHADH, ADCY5, TCEA3, CLIC6, TGFB3, FOXF1, RTEL1, VPS4A, AXIN1, ADAMTS12, DNAJC9, ZFX, SALL3, LTBP1,
HLA-DQA1, OCEL1, TMEM37, S100A16, RIPK3, MALL, HOMER3, ATG7, C1QL2, NLRP5, GTF3C2, NIPSNAP3A, LMO1, MARF1, KIF5B, ZC3H8, TUBA3E, TAF13, IGFBPL1, GJA1, PDZK1, ADAMTS5, CAPS2, FGF19, WSB1,
ZNF263, PARVG, NTS, CRYBG2, MYL12B, GAREM2, WFDC5, FAM76B, CBLIF, MKRN2OS, GPR108, GPR171, ARRDC3, FOXD4, ORAI1, PACS2, ZNF208, HEATR5B, MBP, LYPD4, PAM16, FAM216B, A4GNT, ASPM, RALGDS,
CFAP58, GFRA1, ETAA1, ELAVL3, ETS1, GNAT1, PRDX6, TBKBP1, ASB14, SIGLEC9, CDK5RAP1, HDGF, NIPSNAP1, CKB, COPB2, CDK5, BUB1B, VDAC3, PTH, MAPK3, SLC43A1, CD63, SHISAL1, CCDC6, SMAD7,
AIF1L, LYPD3, LGALS3BP, SLC6A12, STAB1, GRXCR2, CTNNA3, CRYBG3, CYP2E1, MDK, CAMSAP1, HOXA4, ZC2HC1B, BCL2L1, ITGA2B, BCAN, TMEM242, SPARC, TPPP3, WDR86, LDLR, VASH2, RABL3, ALOX15, PLCH1,
OSGIN1, TMPO, EIF3F, CCL19, ITSN1, CENPQ, RHBDF2, TMEM45B, BBOX1, ARHGEF10, COL4A5, RPL30, SSPOP, STOM, ERGIC1, RAB3IL1, NECAB2, ICE2, MOSPD1, SOX10, BACC1, CASS4, LPAR1, YIF1A, CSTB,
PLP1, PLEKHH1, MAGEB1, XKR8, CORO1C, SLCO3A1, DES, NDUFV3, FAAP20, SLC38A4, TOP1MT, ASPN, GABARAP, WDR55, EML3, IRAK1, VSX2, SASH1, ATIC, KHK, RRAGA, MRPS22, FMN1, MIMS1, CDKN2C,
AMPD3, MAGED2, PSMD4, NRSN2, GFI1B, PTGDS, KIAA0930, BRCA1, PLEKHG3, EPB41L4A, BEST2, SYT10, NUCB1, CISD2, FAM20C, PLEKHF2, ALKBH5, SLC6A11, GLTP, ATP6AP2, IL24, CLPTM1L, CACNG5, MKI67, LRRC66,
EXOSC1, ZAP70, RET, ABAT, CD79A, SLC34A1, BGN, PHOX2A, NDE1, ESR2, CNOT6, UBE2G2, CA2, MLC1, GREM1, TOR4A, GKAP1, SLFNL1, NKG7, TTC9C, HSF5, TMEM9, ADGRG4, EPGN, ZNF219,
AMDHD2, IDNK, LAMB2, UBIAD1, SCAND1, TAF6, CNR2, ITGB1BP1, FXYD1, NR4A2, HIGD1A, YWHAQ, SERPINB1, GPC3, PCYT2, TRAP1, XPC, PDPN, GMDS, MYLK, FGFR3, OSR2, RGS1, TFCP2, NAPRT,
TIMP3, KCNK13, E2F4, RCBTB2, APOBEC3B, MDC1, PPCS, CCDC28B, CNPY1, TCN2, ARL2, SIT1, CD69, FGL1, SYPL1, GPN3, CMC2, TRPC4AP, C22orf23, TMEM247, DYTN, NOTCH2, NR3C2, DCAF10, FGD5,
PHRF1, CFDP1, CD5L, UBE2A, CD177, PACRGL, ELMO1, PNPLA2, CPSF4, IL16, TBC1D4, CHRM5, PBX3, VIT, TMEM117, CHEK2, SLC25A11, ENTREP1, GET1, AMFR, LIM2, VAT1L, PCBP3, CMBL, CLDN1,
FRMD4A, UBE2L3, NDRG2, SLBP, VIM, CRISP2, CDH24, PLEKHG2, PLCD4, EBF3, PRMT2, PAIP2B, RASGRP3, UCN3, CLU, DONSON, COQ4, EML6, SCYL1, UTP6, SPRR1A, MLANA, ZCCHC12, RBM4, MAGED1,
DCLK2, PLK3, BPIFB4, ATP2B3, STPG4, GHR, ST3GAL1, AK4, ZBTB49, TIMCC, C19orf81, DNER, SDSL, ZNHIT6, STK32A, AGPAT5, TMCC3, MORC4, SLAMF7, C16orf96, NHS, RPL17, SMTN, PGM3, MROH7,
CCDC83, PRR5L, DLX1, ENDOD1, CCDC81, HDAC10, DUSP13B, GTF3C1, SH2D1A, PLK1, SLC4A8, LRMDA, CD48, IFNE, ATP5F1A, RPS10, ALDH1A2, CIB4, MAP2K6, HDAC11, GLRA2, IQCK, RBBP8, SPON1, RPS27A,
SLC5A1, LHX4, HTR4, NOTCH4, LRIG1, SEMA4G, SLC16A9, MIPOL1, GRIK1, CNTFR, GOLGA5, FGB, OS9, SLC9A7, BHMT2, ADPRH, P2RY13, EXOSC2, CHFR, ABHD4, LRRC43, CLDN11, DNALI1, OR11H6, POFUT2,
MICALL1, TSHZ2, ZNF423, TSPAN6, UNC13D, SULT1C3, XBP1, PPCDC, CA13, GSX2, SKAP1, EEA1, IZUMO1R, RTL4, CDH3, PTDSS2, MOG, INSC, EZR, CAPSL, MKLN1, GPR137, CHRNB1, ATAD3A, SFN,
METTL21C, PAPOLA, SUV39H2, NCAM1, LHFPL3, FHL1, OPRM1, ARRB2, DQX1, CLK1, IP6K2, WTIP, PCF11, SMIM8, ALKBH3, CBLN1, PAX7, KLHL24, NMB, UCKL1, TRAM2, RSU1, WDSUB1, GNB2, MARS1,
STEAP1, VTN, POLD2, ZNF516, TRMT11, TMUB1, TAS2R42, SEC31B, CTSV, LIPE, SMS, EEIG1, LCT, CLEC12A, LCN10, CTNNB1, IGDCC4, APOOL, PPIL1, C1orf115, CFAP221, BTG1, AURKAIP1, CYP51A1, LRRC72,
CNN1, ADRB2, CAMK2D, ALDOC, SMCO2, WDR1, LCOR, NFATC2IP, ERAP1, CST7, MAST1, ENTPD2, COLEC10, QDPR, BLCAP, PLXDC2, DNASE2, UACA, TEKT1, RPL28, TMEM125, BMP2K, NRF1, OSM, CLCN3,
APEX2, SIRT2, CAB39L, APOE, CHRNB2, PNOC

Gene list: Primary somatosensory area, lower limb, layer 5
